Organism: Homo sapiens
Source: DisGeNET, all sources
Class: Sign or Symptom

Score below 0.1, mostly text-mined (6):
- ACR (acrosin)
- GGT1 (gamma-glutamyltransferase 1)
- GGTLC5P (gamma-glutamyltransferase light chain 5 pseudogene)
- GGTLC3 (gamma-glutamyltransferase light chain family member 3)
- GGT2P (gamma-glutamyltransferase 2, pseudogene)
- GGTLC4P (gamma-glutamyltransferase light chain 4 pseudogene)

Disease: Right upper quadrant pain
UMLS: C0235299
